# ZNF830 (zinc finger protein 830)

Organism: Homo sapiens
Source: ChEA3 tissue library, liver
Content: genes co-expressed with the factor in samples of this tissue

Co-expressed genes (300):
TIMM21, CLP1, AK6, MRM2, EXOSC8, TRMT10C, GTPBP8, RPA3, LSM5, CHCHD7, RP11-572P18.1, RPP30, PRPF38A, NGDN, TMEM126A, TBCC, ZNF230, BRIX1, SRP19, ZCCHC10, BCAS2, ANKRD49, EEF1AKMT2, CNBD2, RPA2,
SRSF7, CHCHD4, UQCC4, ISY1, ZNF222, NSMCE3, SNRNP40, TRIAP1, ALKBH1, CETN3, ABT1, RPF1, RFXAP, GLMN, LTV1, ZSCAN16, TTC32, SNRNP27, TRAPPC2B, SS18L2, C18ORF21, SNRPD1, THAP1, CCDC59, KGD4,
MRPL50, RIOK1, SRSF3, FKBP3, TMA16, DNAAF2, TBCCD1, EED, EAPP, ZUP1, CCNH, PPP2R3C, PPIL4, POMP, RSL24D1, DUSP12, TMX1, COIL, WRAP53, TAF5, MYNN, RDH14, ANAPC10, GAR1, LSM3,
PSMB1, RIOK2, H4C3, SNW1, MTF2, IMMP1L, XPA, RP11-80H18.3, MED30, PET117, HARBI1, PSMG1, C1D, NCBP2AS2, SAP18, LYSET, CWC27, DDX20, SARNP, SSBP1, TMEM216, ARF6, CDC26, MRPL21, SELENOK,
DEMA1, NIP7, SF3B6, UNC50, THOC7, PFDN4, METTL23, NFU1, BUB3, MED7, DUSP11, NDUFB6, TOE1, ARPC5L, ATG3, SDF2, GHSR, LRR1, ITPRIPL1, MTERF3, KRT10-AS1, YAE1, POLR1F, UTP18, COMMD6,
PHOSPHO2, CCDC12, RNF113A, YEATS4, ANKRA2, ZNF879, DNTTIP2, ZKSCAN4, SPIN2B, SNRPB2, FDX2, GTF2B, ASF1A, TMEM14B, GEMIN7, MAD2L1BP, TMEM126B, MRPL32, PHAX, TEFM, DORIP1, EXOSC9, CMC1, TAF9, EXOSC3,
BLVRA, KLHL28, MFAP1, TAF7, WDR53, NUFIP1, UTP6, SUPT3H, DNAJA1, CHIC2, PPIH, SRSF9, RASSF1, TINF2, GTF2F2, LSM6, MALSU1, SF3B5, KANSL2, MRPL33, PSMG2, TSR2, SDHAF4, RPF2, UTP15,
RAD51B, CACYBP, EXOSC1, C6orf52, SDR42E2, ZNF235, SYF2, PDCL3, WDSUB1, APTX, FGFBP3, CZIB, SMU1, CCDC43, RAB39B, MRPS18C, BORA, TIMM29, LAMTOR5, TIPIN, GMCL1, CHCHD1, GOLGA7, NAA16, MRPL22,
HAUS1, PIGC, ZNF749, C14orf119, PDRG1, H3-3B, BRAP, MICU2, ZNF79, NOL7, CFAP298, DTNBP1, NOL11, KRT10, FBXO34, EIF2B1, PYURF, EID2, RP13-585F24.1, SUMO1, TTC1, MEAF6, TXNDC9, PSMA3, PAK1IP1,
LYAR, GDPD1, SLBP, DPY30, ZNF530, FRG1, UBE2V2, ARIH2OS, DDX1, EMC4, PANK2, PSMA4, EIF4A3, U91328.2, METTL5, DCAF13, NXT1, INPP5D, ISCA2, COA1, CTD-2514C3.1, ING2, RP11-430L17.1, POLR3F, ARL4A,
STARD3NL, PUM3, RNF34, TRGV10, ASNSD1, RFC4, MOAP1, ACTR6, RAMAC, STK17A, EEF1AKMT1, MIS18BP1, SSB, KBTBD3, KATNA1, POLR2K, HMGN3, DRG1, SAAL1, PCGF6, RP9, TPRKB, PTPN7, EIF2S1, HSPE1,
MICOS10, PPP2CA, ACTR8, NIF3L1, ZNF184, MRPS17, MAK16, NPRL2, C1orf52, PSMA6, COMMD8, RBIS, MRPS7, RHEBL1, MED10, FBXO33, NUP35, RP11-49K24.6, TOMM22, POP4, TMEM218, IER3IP1, UTP11, NOP16, MRPL20
